GO term: positive regulation of glycogen biosynthetic process
Species: Drosophila melanogaster
Database: Gene Ontology annotations
Description: Any process that activates or increases the frequency, rate or extent of the chemical reactions and pathways resulting in the formation of glycogen.
Identifier: GO:0045725
Synonyms: positive regulation of glycogen anabolism; positive regulation of glycogen biosynthesis; positive regulation of glycogen formation; positive regulation of glycogen synthesis; up regulation of glycogen biosynthetic process; up-regulation of glycogen biosynthetic process
Parent terms: is a regulation of glycogen biosynthetic process; is a positive regulation of macromolecule biosynthetic process; is a positive regulation of glycogen metabolic process
Regulates: positively regulates glycogen biosynthetic process
Aspect: biological process
Evidence codes: IMP mutant phenotype; ISS sequence or structural similarity

Genes annotated directly (3):
- Gbs-70E (Glycogen binding subunit 70E): involved in, IMP PMID:24727027
- Gbs-76A (Glycogen binding subunit 76A): involved in, ISS
- Rack1 (Receptor of activated protein kinase C 1): involved in, IMP PMID:22562043
